Organism: Homo sapiens
Source: miEAA, miRPathDB WikiPathways mature

microRNAs (5):
- hsa-miR-452-5p
- hsa-miR-203a-3p
- hsa-miR-503-3p
- hsa-miR-223-3p
- hsa-miR-29b-3p

microRNA set: Cytokines and Inflammatory Response
